cobalamin catabolic process
Mus musculus, Gene Ontology annotations

The chemical reactions and pathways resulting in the breakdown of cobalamin (vitamin B12), a water-soluble vitamin characterized by possession of a corrin nucleus containing a cobalt atom.

Identifier: GO:0042366
Synonyms: cobalamin breakdown; cobalamin catabolism; cobalamin degradation; vitamin B12 catabolic process; vitamin B12 catabolism
Parent terms: is a cobalamin metabolic process; is a tetrapyrrole catabolic process; is a water-soluble vitamin catabolic process
Aspect: biological process
Evidence codes: ISO sequence orthology

Genes annotated directly (1):
- Cubn (cubilin): involved in, ISO
